Compound: TC-N 1752
Species: Homo sapiens
Database: Probes & Drugs

Targets (6):
- SCN11A (sodium voltage-gated channel alpha subunit 11): biochemical pActivity 5.8
- SCN5A (sodium voltage-gated channel alpha subunit 5): biochemical pActivity 5.62; cellular pActivity 5.62
- SCN9A (sodium voltage-gated channel alpha subunit 9): biochemical pActivity 5.89; cellular pActivity 6.35
- SCN3A (sodium voltage-gated channel alpha subunit 3): biochemical pActivity 6.52; cellular pActivity 6.52
- SCN4A (sodium voltage-gated channel alpha subunit 4): biochemical pActivity 6.4; cellular pActivity 6.4
- SCN10A (sodium voltage-gated channel alpha subunit 10): biochemical pActivity 5.66; cellular pActivity 5.66
